# ZNF19 (zinc finger protein 19)

Organism: Homo sapiens
Source: ChEA3 tissue library, skin
Content: genes co-expressed with the factor in samples of this tissue

Co-expressed genes (300):
RP11-307A17.2, ZBTB8B, C5AR2, SAG, KIR3DX1, NIBAN3, CTCFL, CATSPERG, HCAR1, TCF23, OLA1P3, CFAP97D1, ZNF556, CRX, MCF2L2, EFCAB12, FCAR, CA5A, ANKLE1, IL12RB1, NPFFR1, TSLIG3C, FRRS1L, C2orf81, MEFV,
TMEM213, ZNF382, MORN3, ZNF713, CFAP92, PKD1L2, F2RL3, RP5-1000K24.2, SSTR2, SLC14A2, ZNF383, KIF6, ADGRD2, HAMP, NCMAP, CTD-2521M24.4, PPP5D1P, CDC20B, A1BG, RP11-169L17.3, MRPS17P1, NUGGC, CHRNA7, SPIB, MAS1,
PRR19, AP4S1, ST8SIA5, ZNF774, KLB, SCIMP, IYD, AC156455.2, PDZD7, CABP4, FAM227A, LAT2, LINC02898, RP11-286N22.8, ATP1A4, DACT3, LY9, SLC28A2, NLRP12, SV2C, GALR1, PSPN, FAM9C, OR51E2, ACBD7,
ZNF169, GEMIN6, STRC, MGAT4C, TMEM266, SMIM31, TMEM236, SLC35E3, WDR31, ADAM29, PTGES3L, SLC26A8, VSIG1, TPTE2P2, KIAA2012, ANKRD62, CTC-281F24.3, SLC27A5, CYP1A2, ZNF793, YWHAQP5, NPAP1, PTCHD1, PDE4C, ZNF665,
SFXN2, SYT5, AC073065.3, TMC2, TOGARAM2, MOBP, TRIM73, RP11-44F14.1, CTRC, CHRNB4, RP11-586D19.1, FAM221A, CFAP74, MDS2, RPS6KA5, CFAP107, ZNF785, RP11-231P20.2, EYS, CEACAM22P, KCNA7, NKAP, IZUMO2, SPATA6L, TMEM116,
MTFMT, LRRC74B, C2orf92, PDCD6IPP2, PDE6A, ZNF843, ZNF554, HINFP, OLA1P2, C4BPB, ACSM2B, KCNG4, SLC52A1, FAM186A, TRMT10B, ABHD1, RP1L1, FBXL18, LILRB1, TMEM105, SYT17, FCN1, GRM6, SLC11A1, PGM5P2,
MYCBPAP, FABP2, TMEM78, GRM7, ZNF674, SEPTIN14, AC016712.1, PNLIPRP1, OR7E94P, GFI1B, LRRD1, CDH7, ZNF506, AARD, MYT1L, C12orf60, BTNL9, RASGRP3, EFCAB3, RPLP0P2, KLHL33, GABRG3, ST18, BCL2L14, RP11-624J6.2,
PLEKHD1, NOX5, ONECUT3, RPS6KL1, MRO, DGKB, SCN3B, SULT2A1, ACSM2A, CLNK, ZNF829, SVOP, NMNAT1, MSANTD1, IZUMO1, C8orf34, STMND1, CMB9-22P13.1, AC009967.3, SGSM1, KLRD1, ADH4, KCTD19, BEND2, RHBG,
RP11-566K19.12, RP11-153I24.5, BCL2L15, RP11-382D8.5, ACSL6, GOLGA6L22, TMEM130, CEACAM8, ZBTB3, ZC3H12D, RP11-153M7.3, RHEX, GYG2P1, CHST6, ZNF891, ZNF844, RP11-15G8.1, ANXA13, FFAR4, SLC19A3, ZNF557, WNT9B, USHBP1, CLEC4E, ZNF716,
RP11-583F2.1, AP006285.1, AP006285.2, CTB-134H23.3, COL28A1, CCDC30, RHOH, GPR82, ZNF396, GLIPR1L2, SHISAL2A, SLC60A2, SLC13A5, CCDC198, AGBL4, SRARP, CPAMD8, CACNG8, RP11-346I3.2, HAP1, ZNF766, CHRM5, TNR, LRTOMT, OPRD1,
UNC13C, RP11-52B19.10, TLR10, LRRC57, NR5A2, RP11-809N15.3, AC110926.4, CDKL5, ZNF835, SLC4A5, ZNF157, ZNF726, ZNF765, RBM22P2, LGSN, MPLKIP, ZIK1P1, LILRA6, SPN, PABIR3, NIM1K, RGR, ARL11, RP11-1016B18.1, SPMIP5,
TLCD3B, KCNE1, ZNF101, RP11-111M22.2, TERB1, ZNF385C, MTCO1P25, RP11-551L14.4, C5AR1, DFFB, PRR27, RP11-617J18.1, ABCC6, RP11-58E21.1, ZKSCAN3, P2RX5-TAX1BP3, ACOT11, HYKK, BCAS4, ZNF154, LAIR1, AP3B2, ASB18, GABRA1, TMEM192
